Gene set: inner ear development (GO:0048839)
Species: Danio rerio
Database: FishEnrichr library GO Biological Process GeneRIF Predicted zscore
Set type: genes predicted for the term from their co-expression with genes already linked to it

Genes (89):
lamb1a, etv4, col1a1a, sox9a, disp1, ephb4b, nr2f1a, frem2a, smo, col4a6, pou5f3, boc, col12a1a, snai1b, hoxd4a, dld, notch3, fras1, prdm5, fbn3, abrab, pcdh18b, ephb4a, col2a1b, smyhc1,
fgfr2, fbln1, dla, dvl2, amotl2a, sfrp2, robo4, hgfa, mmp11a, fzd7a, quob, neurog1, ldb2a, frem3, stm, hes1, and1, dbx1b, vangl2, col18a1a, egfl6, gli2a, hapln1a, col1a1b, sox21a,
col4a5, crabp2a, meis1b, pdlim5a, pdgfra, adgra2, isl2a, asb11, sox5, ajuba, fgfr1a, id1, tfap2a, ccnd1, fzd2, fgf3, and2, igf2bp1, gli1, gpc4, smarca4a, thbs4b, sfrp1a, gli2b, plod1a,
tfap2c, mdka, cdon, frem1b, sox11a, wnt5b, yap1, hmcn2, atp2a1, vap, adgrg6, sox19a, dkc1, col12a1b
